Set: macromolecule modification
Species: Homo sapiens
Database: Harmonizome dataset GO Biological Process Annotations 2015
Description: The covalent alteration of one or more monomeric units in a polypeptide, polynucleotide, polysaccharide, or other biological macromolecule, resulting in a change in its properties. (Gene Ontology, GO_0043412)
Link: http://amigo.geneontology.org/amigo/term/GO:0043412
Set type: biological process

Genes (2444):
A1CF A4GALT A4GNT AAK1 AANAT AARS1 ABCA1 ABCA7 ABI1 ABI2 ABI3 ABL1 ABL2 ABO ACP1 ACTL6A ACVR1 ACVR1B ACVR1C ACVR2A ACVR2B ACVRL1 ADAM10 ADAMTS13 ADAMTS5
ADAMTS7 ADAMTSL1 ADAMTSL4 ADAR ADARB1 ADAT2 ADCK1 ADCK2 ADCK5 ADH5 ADM2 ADPRH ADPRHL1 AGA AGBL1 AGBL2 AGBL4 AGBL5 AGTPBP1 AICDA AIPL1 AKAP13 AKT1 AKT2 AKT3
AKTIP ALG1 ALG10 ALG10B ALG11 ALG12 ALG13 ALG14 ALG1L1P ALG2 ALG3 ALG5 ALG6 ALG8 ALG9 ALK ALKBH1 ALKBH2 ALKBH3 ALKBH4 ALKBH5 ALKBH8 ALOX12B ALPK1 ALPK2
ALPK3 AMBP AMFR AMHR2 ANAPC1 ANAPC10 ANAPC11 ANAPC13 ANAPC16 ANAPC2 ANAPC4 ANAPC5 ANAPC7 ANKK1 ANXA1 APBB1 APEX1 APOA1 APOA2 APOBEC1 APOBEC2 APOBEC3C APOBEC3F APOBEC3G APOBEC3H
APP ARAF AREL1 ARF4 ARID4A ARID4B ARIH1 ARIH2 ARRB1 ARRB2 ARSA ARSB ARSD ARSF ARSG ARSH ARSI ARSJ ARSK ARSL ART1 ART3 ART4 ART5 ASB1
ASB10 ASB11 ASB12 ASB13 ASB14 ASB15 ASB16 ASB17 ASB18 ASB2 ASB4 ASB5 ASB6 ASB7 ASB8 ASB9 ASCC3 ASH1L ASH2L ASL ASPH ASPHD1 ASPHD2 ASXL1 ASZ1
ATAT1 ATE1 ATF2 ATF7IP ATG10 ATG12 ATG3 ATG4A ATG4B ATG4C ATG4D ATG5 ATG7 ATM ATP23 ATP7A ATR ATRX ATXN3 ATXN3L ATXN7 ATXN7L3 AURKA AURKB AURKC
AVP AXIN1 AXL B3GALNT1 B3GALNT2 B3GALT1 B3GALT2 B3GALT4 B3GALT5 B3GALT6 B3GAT1 B3GAT2 B3GAT3 B3GLCT B3GNT1 B3GNT2 B3GNT3 B3GNT4 B3GNT5 B3GNT6 B3GNT7 B3GNT8 B3GNT9 B4GALNT1 B4GALNT2
B4GALT1 B4GALT2 B4GALT3 B4GALT4 B4GALT5 B4GALT6 B4GALT7 BABAM1 BAG6 BAP1 BARD1 BAZ1B BAZ2A BCDIN3D BCKDK BCL11A BCL2 BCOR BCR BFAR BGN BHMT BIRC2 BIRC3 BIRC5
BIRC6 BIRC7 BIRC8 BLK BLMH BLOC1S1 BMP10 BMP2 BMP2K BMP4 BMPR1A BMPR1B BMPR2 BMX BRAF BRAP BRCA1 BRCA2 BRCC3 BRD1 BRD4 BRD8 BRMS1 BRMS1L BRPF1
BRPF3 BRSK1 BRSK2 BTBD1 BTG2 BTK BTRC BUB1 BUB1B C1GALT1 C1GALT1C1 CAB39 CAD CALR CAMK1 CAMK1D CAMK1G CAMK2A CAMK2B CAMK2D CAMK2G CAMK4 CAMKK1 CAMKK2 CAMKMT
CAMKV CAND1 CAND2 CANX CARM1 CASK CBFB CBL CBLB CBLC CBLL1 CBLL2 CBX4 CBX8 CCDC126 CCL11 CCL2 CCL3 CCL5 CCL8 CCNB1 CCNB1IP1 CCND1 CCNE1 CCNF
CCNH CCNK CCNT1 CD4 CDC14A CDC14B CDC16 CDC20 CDC23 CDC25A CDC25B CDC25C CDC26 CDC27 CDC34 CDC42BPA CDC42BPB CDC42BPG CDC7 CDC73 CDCA3 CDK1 CDK10 CDK11A CDK11B
CDK12 CDK13 CDK14 CDK15 CDK16 CDK17 CDK18 CDK19 CDK2 CDK20 CDK3 CDK4 CDK5 CDK5R1 CDK5RAP1 CDK5RAP3 CDK6 CDK7 CDK8 CDK9 CDKAL1 CDKL1 CDKL2 CDKL3 CDKL4
CDKL5 CDKN1A CDKN3 CDYL CEP41 CEP43 CERT1 CFAP20 CFL1 CFP CHD5 CHEK1 CHEK2 CHFR CHM CHML CHRM1 CHRM3 CHST4 CHST5 CHUK CHURC1-FNTB CILK1 CISH CIT
CLIP3 CLK1 CLK2 CLK3 CLK4 CLOCK CLSPN CMAS CMTR1 CMTR2 CNOT4 COG2 COG3 COG7 COL3A1 COP1 COPRS COPS2 COPS3 COPS4 COPS5 COPS6 COPS7A COPS7B COPS8
COQ8B CPA4 CPE CPNE3 CRBN CREB1 CREBBP CRIPTO CRPPA CRTAP CRTC2 CRY1 CRY2 CSF1R CSK CSNK1A1 CSNK1A1L CSNK1D CSNK1G1 CSNK1G2 CSNK1G3 CSNK2A1 CSNK2A2 CSNK2A3 CSNK2B
CSTA CTBP1 CTCF CTCFL CTDNEP1 CTDP1 CTDSP1 CTDSP2 CTH CTR9 CTSA CTSG CTTNBP2NL CTU1 CTU2 CUL1 CUL2 CUL3 CUL4A CUL4B CUL5 CUL7 CUL9 CWC27 CWH43
CXXC1 CYLD DAB2IP DAD1 DAPK1 DAPK2 DAPK3 DAPP1 DBI DCAF1 DCAF10 DCAF11 DCAF12 DCAF13 DCAF15 DCAF16 DCAF17 DCAF4 DCAF5 DCAF6 DCAF7 DCAF8 DCLK1 DCLK2 DCLK3
DCN DCX DDB1 DDB2 DDOST DDR1 DDR2 DDRGK1 DERL3 DGUOK DHDDS DHPS DIMT1 DKC1 DMAP1 DMPK DNAAF10 DNAJB11 DNAJC24 DNAJC6 DNMT1 DNMT3A DNMT3B DNMT3L DNTT
DOHH DOLK DOLPP1 DOT1L DPAGT1 DPH1 DPH2 DPH3 DPH5 DPH6 DPH7 DPM1 DPM2 DPM3 DPY19L1 DPY19L2 DPY19L3 DPY19L4 DPY30 DR1 DSCC1 DSP DSTYK DTL DTX1
DTX2 DTX3 DTX3L DTX4 DUS1L DUS2 DUS3L DUS4L DUSP1 DUSP10 DUSP11 DUSP12 DUSP13B DUSP14 DUSP15 DUSP16 DUSP18 DUSP19 DUSP2 DUSP21 DUSP22 DUSP23 DUSP26 DUSP28 DUSP29
DUSP3 DUSP4 DUSP5 DUSP6 DUSP7 DUSP8 DUSP9 DYRK1A DYRK1B DYRK2 DYRK3 DYRK4 DZIP3 E4F1 EDEM1 EDEM2 EDEM3 EED EEF2 EEF2KMT EFEMP1 EGF EGFLAM EGFR EGLN1
EGLN2 EGLN3 EGR2 EHHADH EHMT1 EHMT2 EIF2A EIF2AK1 EIF2AK2 EIF2AK3 EIF2AK4 EIF2S1 EIF3F EIF5A EIF5A2 ELK4 ELOB ELP1 ELP3 ELP4 EMG1 ENC1 ENTPD5 ENY2 EOGT
EP300 EP400 EPB42 EPC1 EPHA1 EPHA10 EPHA2 EPHA3 EPHA4 EPHA5 EPHA6 EPHA7 EPHA8 EPHB1 EPHB2 EPHB3 EPHB4 EPHB6 EPO ERBB2 ERBB3 ERBB4 ERC1 ERCC2 ERCC3
ERCC8 ERG ERN1 ERN2 ERO1A ESCO1 ESCO2 ETF1 ETFBKMT EVPL EXOSC3 EXOSC4 EXOSC5 EXOSC6 EXT1 EXT2 EXTL1 EYA1 EYA2 EYA3 EYA4 EZH1 EZH2 F10 F13A1
F2 F2R F7 F9 FAM20C FAM76B FANCF FANCL FASTK FASTKD1 FASTKD2 FASTKD3 FASTKD4 FASTKD5 FBL FBXL12 FBXL14 FBXL15 FBXL2 FBXL21P FBXL22 FBXL3 FBXL5 FBXL6 FBXL7
FBXO10 FBXO11 FBXO2 FBXO21 FBXO22 FBXO24 FBXO25 FBXO3 FBXO30 FBXO31 FBXO32 FBXO33 FBXO4 FBXO40 FBXO43 FBXO45 FBXO6 FBXO7 FBXO9 FBXW11 FBXW2 FBXW5 FBXW7 FBXW8 FEM1A
FEM1B FEM1C FER FES FGFR1 FGFR2 FGFR3 FGFR4 FGR FICD FKBP10 FKBP11 FKBP14 FKBP1A FKBP1B FKBP2 FKBP3 FKBP4 FKBP5 FKBP6 FKBP7 FKBP8 FKBP9 FKBPL FKRP
FKTN FLT1 FLT3 FLT4 FN1 FNIP2 FNTA FOS FOXO1 FRK FTO FTSJ1 FTSJ3 FURIN FUT1 FUT2 FUT3 FUT4 FUT5 FUT6 FUT7 FUT8 FUT9 FXN FYB1
FYN FZR1 G2E3 GAD1 GAK GAL3ST1 GALNT1 GALNT10 GALNT11 GALNT12 GALNT13 GALNT14 GALNT15 GALNT16 GALNT17 GALNT18 GALNT2 GALNT3 GALNT5 GALNT6 GALNT7 GALNT8 GALNT9 GALNTL5 GALNTL6
GAN GANAB GAPDH GAR1 GAS6 GATAD2A GBGT1 GCNT1 GCNT2 GCNT3 GCNT4 GCNT7 GDF2 GDF6 GDF7 GFPT1 GFPT2 GGCX GHR GLB1 GLRX GLYCTK GMFB GMFG GMPPA
GMPPB GNAS GNE GNMT GNPNAT1 GOLGA7 GPAA1 GPHN GPS1 GPX1 GRK1 GRK2 GRK3 GRK4 GRK5 GRK6 GRK7 GRM5 GSK3A GSK3B GSPT1 GTF2H1 GTF2H3 GTF2H4 GTF3C4
GTPBP3 GUCY2C GUCY2D GUCY2F GXYLT1 GXYLT2 HACE1 HASPIN HAT1 HCFC1 HCK HCST HDAC1 HDAC10 HDAC11 HDAC2 HDAC3 HDAC4 HDAC5 HDAC6 HDAC7 HDAC8 HDAC9 HECTD1 HECTD2
HECTD3 HECW1 HECW2 HEMK1 HEMK2 HENMT1 HERC1 HERC2 HERC3 HERC4 HERC5 HERC6 HHAT HIF1AN HIPK1 HIPK2 HIPK3 HIPK4 HLCS HLTF HMBS HMGA2 HOPX HS3ST5 HSF1
HSF4 HUNK HUS1 HUWE1 ICMT IFIH1 IFNL4 IGF1R IGFBP3 IKBKB IKBKE IL12RB1 IL12RB2 IL15 IL17A IL21 IL24 ILF3 ILK ILKAP ING3 ING4 ING5 INSR INSRR
IP6K3 IRAK1 IRAK2 IRAK3 IRAK4 IRF4 ISG15 ITCH ITK ITPKA IVL JADE1 JADE2 JADE3 JAK1 JAK2 JAK3 JMJD6 JOSD2 KALRN KANSL1 KANSL2 KANSL3 KAT14 KAT2A
KAT2B KAT5 KAT6A KAT6B KAT7 KAT8 KBTBD13 KCNE1 KCTD10 KCTD11 KCTD13 KDM1A KDM1B KDM2A KDM2B KDM3A KDM4A KDM4C KDM4D KDM5B KDM5C KDM5D KDM6A KDM6B KDM7A
KDM8 KDR KEAP1 KIT KLHL10 KLHL12 KLHL13 KLHL15 KLHL17 KLHL2 KLHL20 KLHL21 KLHL22 KLHL25 KLHL3 KLHL36 KLHL41 KLHL42 KLHL7 KLHL8 KLHL9 KMT2A KMT2B KMT2C KMT2D
KMT2E KMT5A KMT5B KMT5C KSR1 KSR2 LARGE1 LARGE2 LATS1 LATS2 LCK LCMT1 LDB1 LEF1 LEO1 LEP LHPP LIAS LIAT1 LIF LIMK1 LIMK2 LIPE LIPT1 LIPT2
LMAN1 LMF1 LMO7 LMTK1 LMTK2 LMTK3 LNPEP LNX1 LORICRIN LOX LOXL1 LOXL2 LRP2 LRR1 LRRC41 LRRK1 LRRK2 LRSAM1 LTK LTN1 LYN LYPLA1 LYPLAL1 MACROD1 MACROD2
MAEL MAGT1 MAK MALT1 MAMDC2 MAML1 MAN1A1 MAN1A2 MAN1B1 MAN1C1 MAN2A1 MAN2A2 MAN2B1 MANBA MANEA MAP2K1 MAP2K2 MAP2K3 MAP2K4 MAP2K5 MAP2K6 MAP2K7 MAP3K1 MAP3K10 MAP3K11
MAP3K12 MAP3K13 MAP3K14 MAP3K15 MAP3K19 MAP3K2 MAP3K20 MAP3K21 MAP3K3 MAP3K4 MAP3K5 MAP3K6 MAP3K7 MAP3K8 MAP3K9 MAP4K1 MAP4K2 MAP4K3 MAP4K4 MAP4K5 MAP6D1 MAPK1 MAPK10 MAPK11 MAPK12
MAPK13 MAPK14 MAPK15 MAPK3 MAPK4 MAPK6 MAPK7 MAPK8 MAPK8IP1 MAPK9 MAPKAPK2 MAPKAPK3 MAPKAPK5 MARCHF1 MARCHF10 MARCHF11 MARCHF2 MARCHF3 MARCHF4 MARCHF5 MARCHF6 MARCHF7 MARCHF8 MARCHF9 MARK1
MARK2 MARK3 MARK4 MAST1 MAST2 MAST3 MAST4 MASTL MATK MBD3 MBD4 MBIP MBOAT4 MCFD2 MCRS1 MDH2 MDM2 MDP1 MEAF6 MECP2 MED24 MED8 MELK MEN1 MEPCE
MERTK MET METAP1 METAP1D METAP2 METTL1 METTL14 METTL15 METTL16 METTL18 METTL21A METTL21C METTL25B METTL2A METTL2B METTL3 MEX3B MGAT1 MGAT2 MGAT3 MGAT4A MGAT4B MGAT4C MGAT5 MGAT5B
MGMT MGRN1 MIB1 MIB2 MID2 MINK1 MKNK1 MKNK2 MKRN1 MKRN2 MKRN3 MLEC MLKL MMD MMD2 MMP15 MNAT1 MOB1B MOCS3 MOGS MOK MORC3 MORF4L1 MOS MPG
MPI MPPE1 MRM1 MRM2 MRM3 MSL1 MSL2 MSL3 MSRA MST1R MT3 MTA2 MTFMT MTM1 MTMR1 MTMR14 MTMR2 MTMR3 MTMR4 MTMR6 MTMR7 MTMR8 MTO1 MTOR MTRR
MUC1 MUC13 MUC15 MUC16 MUC17 MUC2 MUC20 MUC21 MUC4 MUC5B MUC6 MUC7 MUCL1 MUL1 MUSK MUTYH MVD MYCBP2 MYLIP MYLK MYLK2 MYLK3 MYLK4 MYO3A MYO3B
MYOD1 MYSM1 NAA10 NAA11 NAA15 NAA16 NAA20 NAA30 NAA50 NAA60 NACC2 NAE1 NAF1 NAGPA NAIP NANP NANS NAT16 NAT8 NAT8B NCK1 NCOA1 NCOA2 NCOA3 NDNF
NDUFAB1 NEDD4 NEDD4L NEDD8 NEK1 NEK10 NEK11 NEK2 NEK3 NEK4 NEK5 NEK6 NEK7 NEK8 NEK9 NEU1 NEU2 NEU3 NEU4 NEURL1 NEURL1B NEURL2 NEURL3 NEUROD2 NEXN
NFE2L2 NFS1 NHLRC1 NHP2 NIM1K NKTR NLK NLRC4 NMT1 NMT2 NNAT NOP10 NOP56 NOP58 NOS1 NOS2 NPC1 NPEPPS NPL NPR1 NPR2 NPRL2 NPTN NRBP1 NRBP2
NRK NSD1 NSD2 NSD3 NSMCE1 NSMCE2 NSUN2 NSUN4 NTAQ1 NTHL1 NTMT1 NTMT2 NTRK1 NTRK2 NTRK3 NUAK1 NUAK2 NUB1 NUDT16 NUPR1 NUS1 OAS2 OBSCN OGA OGFOD1
OGG1 OGT OOEP OPN1SW OPN3 OPN4 OPN5 OS9 OSGEP OSGEPL1 OSM OSTC OTUB1 OTUB2 OTUD1 OTUD3 OTUD4 OTUD5 OTUD6A OTUD7A OTUD7B OTULIN OXSR1 P2RX7 P3H1
P3H2 P3H3 P4HA1 P4HA2 P4HA3 P4HB PADI1 PADI2 PADI3 PADI4 PADI6 PAF1 PAK1 PAK2 PAK3 PAK4 PAK5 PAK6 PARK7 PARN PARP1 PARP10 PARP16 PARP2 PARP3
PARP4 PASK PAX6 PAXIP1 PBK PCGF1 PCGF2 PCK1 PCMT1 PCMTD1 PCMTD2 PCNP PDF PDGFB PDGFRA PDGFRB PDIA2 PDIA3 PDIK1L PDK1 PDK2 PDK3 PDK4 PDP1 PDP2
PDPK1 PDXP PDZD4 PDZRN3 PDZRN4 PEAK1 PELI1 PELI2 PELI3 PER1 PER2 PGAP1 PGAP2 PGAP3 PGGT1B PGM3 PGP PHB1 PHC1 PHEX PHF2 PHF20 PHF8 PHKA1 PHKA2
PHKB PHKG1 PHKG2 PHLPP2 PHPT1 PIAS1 PIAS2 PIAS3 PIAS4 PICK1 PIGA PIGB PIGC PIGF PIGG PIGH PIGK PIGL PIGM PIGN PIGO PIGP PIGQ PIGS PIGT
PIGU PIGV PIGW PIGX PIGY PIGZ PIK3C3 PIK3CA PIK3CD PIK3CG PIK3R1 PIK3R4 PIM1 PIM2 PIM3 PIN1 PIN4 PINK1 PIWIL2 PIWIL4 PJA1 PJA2 PKD1 PKDCC PKMYT1
PKN1 PKN2 PKN3 PLAT PLAUR PLD6 PLK1 PLK2 PLK3 PLK4 PLK5 PLOD1 PLOD2 PLOD3 PLPP1 PML PMM1 PMM2 PNCK POC1B-GALNT4 POFUT1 POFUT2 POFUT3 POFUT4 POGLUT1
POLE3 POLE4 POMGNT1 POMGNT2 POMK POMT1 POMT2 POR PPEF1 PPEF2 PPIA PPIAL4A PPIAL4D PPIB PPIC PPID PPIE PPIF PPIG PPIH PPIL1 PPIL2 PPIL3 PPIL4 PPIL6
PPM1A PPM1B PPM1D PPM1E PPM1F PPM1G PPM1J PPM1K PPM1L PPM1M PPME1 PPP1CA PPP1CB PPP1CC PPP1R12A PPP2CA PPP2CB PPP2R1A PPP2R2A PPP2R3A PPP3CA PPP3CB PPP4R1 PPP4R2 PPP4R3A
PPP4R3B PPP5C PPP6C PPT1 PPT2 PPWD1 PRAG1 PRDM14 PRDM2 PRDM5 PRDM6 PRDM7 PRDM8 PRDM9 PRDX3 PRDX4 PREB PRKAA1 PRKAA2 PRKAB1 PRKAB2 PRKACA PRKACB PRKACG PRKAG1
PRKAG2 PRKAG3 PRKAR1B PRKCA PRKCB PRKCD PRKCE PRKCG PRKCH PRKCI PRKCQ PRKCSH PRKCZ PRKD1 PRKD2 PRKD3 PRKDC PRKG1 PRKG2 PRKN PRKRA PRKX PRLR PRMT1 PRMT2
PRMT3 PRMT5 PRMT6 PRMT7 PRMT8 PRMT9 PROC PROS1 PROZ PRP4K PRPF19 PSEN1 PSKH1 PSKH2 PSMA1 PSMA2 PSMA3 PSMA4 PSMA5 PSMA6 PSMA7 PSMA8 PSMB1 PSMB10 PSMB11
PSMB2 PSMB3 PSMB4 PSMB5 PSMB6 PSMB7 PSMB8 PSMB9 PSMC1 PSMC2 PSMC3 PSMC4 PSMC5 PSMC6 PSMD1 PSMD10 PSMD11 PSMD12 PSMD13 PSMD14 PSMD2 PSMD3 PSMD4 PSMD5 PSMD6
PSMD7 PSMD8 PSMD9 PSME1 PSME2 PSME3 PSME4 PSMF1 PTAR1 PTEN PTK2 PTK2B PTK6 PTK7 PTP4A1 PTP4A2 PTP4A3 PTPA PTPDC1 PTPMT1 PTPN1 PTPN11 PTPN12 PTPN13 PTPN14
PTPN18 PTPN2 PTPN20 PTPN21 PTPN22 PTPN23 PTPN3 PTPN4 PTPN5 PTPN6 PTPN7 PTPN9 PTPRA PTPRB PTPRC PTPRD PTPRE PTPRF PTPRG PTPRJ PTPRK PTPRM PTPRN PTPRN2 PTPRO
PTPRR PTPRS PTPRT PTPRU PTPRZ1 PUS1 PUS10 PUS3 PUS7 PUS7L PUSL1 PXK PXN PYURF QPCT QPCTL QTRT1 QTRT2 RAB3B RAB3D RAB40A RAB40AL RAB40B RAB40C RAB6A
RABGEF1 RABGGTA RABGGTB RAD18 RAF1 RAG1 RANBP2 RARA RBBP5 RBBP6 RBCK1 RBX1 RC3H1 RC3H2 RCHY1 RCOR1 RELN REST RET RFFL RFT1 RFWD3 RGR RHBDD1 RHO
RICTOR RIMKLA RIMKLB RING1 RIOK1 RIOK2 RIOK3 RIOX1 RIPK1 RIPK2 RIPK3 RLIM RNASEL RNF10 RNF103 RNF11 RNF111 RNF114 RNF115 RNF121 RNF123 RNF125 RNF126 RNF128 RNF13
RNF130 RNF133 RNF135 RNF138 RNF139 RNF14 RNF141 RNF144A RNF144B RNF146 RNF149 RNF151 RNF152 RNF167 RNF168 RNF169 RNF170 RNF175 RNF180 RNF181 RNF182 RNF185 RNF187 RNF19A RNF19B
RNF2 RNF20 RNF208 RNF212 RNF213 RNF216 RNF217 RNF220 RNF25 RNF31 RNF34 RNF38 RNF4 RNF40 RNF41 RNF43 RNF5 RNF6 RNF7 RNF8 RNGTT RNMT ROCK1 ROCK2 ROR1
ROR2 RORC ROS1 RPAP2 RPN1 RPN2 RPRD1A RPRD1B RPS27A RPS6KA1 RPS6KA2 RPS6KA3 RPS6KA4 RPS6KA5 RPS6KA6 RPS6KB1 RPS6KB2 RPS6KC1 RPS6KL1 RPUSD1 RPUSD2 RPUSD3 RPUSD4 RRH RSRC1
RTF1 RUNX3 RUSC1 RUVBL1 RUVBL2 RXYLT1 RYBP RYK SAE1 SALL1 SAMTOR SAP130 SAR1B SASH1 SATB1 SBF1 SBK1 SBK2 SBK3 SCYL1 SCYL2 SCYL3 SDF2 SDHAF2 SEC13
SEC23A SEC24A SEC24B SEC24C SEC24D SEC31A SENP1 SENP2 SENP5 SENP6 SENP8 SEPHS1 SERP1 SETD1A SETD1B SETD2 SETD3 SETD6 SETD7 SETDB1 SETDB2 SETMAR SFPQ SGF29 SGK1
SGK2 SH3RF1 SH3RF2 SHARPIN SHC1 SHPRH SIAH1 SIAH2 SIK2 SIK3 SIN3A SIN3B SIRT1 SIRT2 SIRT3 SIRT4 SIRT5 SIRT6 SIRT7 SKIC8 SKP1 SKP2 SLC17A5 SLC35A1 SLC35H1
SLK SMAD1 SMAD2 SMAD5 SMAD7 SMAD9 SMARCA4 SMARCAD1 SMG1 SMUG1 SMURF1 SMURF2 SMYD1 SMYD2 SMYD3 SNRK SNRPD3 SOCS1 SOCS2 SOCS3 SOCS4 SOCS5 SOCS6 SOCS7 SOX9
SPEG SPI1 SPOCK2 SPOCK3 SPON1 SPOP SPOPL SPRR1A SPRR1B SPRR3 SPRR4 SPSB1 SPSB2 SPSB3 SPSB4 SPTBN1 SQSTM1 SRC SRCAP SRD5A3 SRMS SRPK1 SRPK2 SRPK3 SSB
SSH1 SSH2 SSH3 SSU72 ST3GAL1 ST3GAL2 ST3GAL3 ST3GAL4 ST3GAL5 ST3GAL6 ST6GAL1 ST6GAL2 ST6GALNAC1 ST6GALNAC2 ST6GALNAC3 ST6GALNAC4 ST6GALNAC5 ST6GALNAC6 ST8SIA1 ST8SIA2 ST8SIA3 ST8SIA4 ST8SIA5 ST8SIA6 STAMBP
STAT4 STAT5A STK10 STK11 STK16 STK17A STK17B STK24 STK25 STK26 STK3 STK31 STK32A STK32B STK32C STK33 STK35 STK36 STK38 STK38L STK39 STK4 STK40 STKLD1 STRADA
STRADB STS STT3A STT3B STUB1 STYK1 STYX STYXL1 STYXL2 SUDS3 SUMF1 SUMF2 SUMO1 SUMO2 SUMO3 SUMO4 SUPT3H SUPT7L SUV39H1 SUV39H2 SUZ12 SYK SYVN1 TADA1 TADA2A
TADA3 TAF1 TAF10 TAF1L TAF5 TAF5L TAF6L TAF9 TAOK1 TAOK2 TAOK3 TARBP1 TBCK TBK1 TBL1X TBL1XR1 TBL1Y TCF3 TDG TDRD1 TDRD12 TDRD5 TDRD9 TDRKH TEC
TEK TESK1 TESK2 TET1 TET2 TET3 TEX14 TFB1M TFB2M TGFB1 TGFB2 TGFBR1 TGFBR2 TGFBR3 TGM1 TGM2 TGM3 TGM4 TGM5 TGM6 TGM7 TGS1 THBS1 THG1L TIE1
TIMM50 TIPARP TLK1 TLK2 TLR2 TLR3 TLR4 TLR7 TLR9 TMEM115 TMEM129 TMEM165 TNFAIP1 TNFAIP3 TNIK TNK1 TNK2 TNKS TNKS2 TOPORS TOR1A TP53RK TPGS1 TPP2 TPST1
TPST2 TPTE TPTE2 TRABD2A TRABD2B TRAF2 TRAF3 TRAF4 TRAF5 TRAF6 TRAF7 TRAIP TRAK1 TRAK2 TRDMT1 TRIB1 TRIB2 TRIB3 TRIM11 TRIM13 TRIM16 TRIM17 TRIM2 TRIM21 TRIM22
TRIM23 TRIM24 TRIM25 TRIM27 TRIM28 TRIM3 TRIM31 TRIM32 TRIM33 TRIM36 TRIM37 TRIM38 TRIM39 TRIM4 TRIM40 TRIM41 TRIM5 TRIM56 TRIM58 TRIM62 TRIM63 TRIM68 TRIM69 TRIM71 TRIM8
TRIM9 TRIML1 TRIML2 TRIO TRIOBP TRIP12 TRMT1 TRMT10A TRMT112 TRMT13 TRMT1L TRMT2A TRMT2B TRMT5 TRMT61A TRMT61B TRPC4AP TRPM4 TRPM6 TRPM7 TRRAP TRUB1 TRUB2 TSG101 TSPAN17
TSSK1B TSSK2 TSSK3 TSSK4 TSSK6 TTBK1 TTBK2 TTC3 TTC9B TTK TTL TTLL1 TTLL10 TTLL11 TTLL12 TTLL2 TTLL3 TTLL4 TTLL5 TTLL6 TTLL7 TTLL9 TTN TULP4 TUSC3
TXK TYK2 TYRO3 TYW5 UAP1 UBA1 UBA2 UBA3 UBA5 UBA52 UBA6 UBA7 UBAC1 UBASH3B UBB UBC UBD UBE2A UBE2B UBE2C UBE2D1 UBE2D2 UBE2D3 UBE2D4 UBE2E1
UBE2E2 UBE2E3 UBE2F UBE2G1 UBE2G2 UBE2H UBE2I UBE2J1 UBE2J2 UBE2K UBE2L3 UBE2L6 UBE2M UBE2N UBE2NL UBE2O UBE2Q1 UBE2Q2 UBE2QL1 UBE2R2 UBE2S UBE2T UBE2U UBE2V2 UBE2W
UBE2Z UBE3A UBE3B UBE3C UBE3D UBE4A UBE4B UBL4A UBL5 UBOX5 UBR1 UBR2 UBR3 UBR4 UBR5 UBR7 UCHL1 UCHL5 UEVLD UFC1 UFL1 UFM1 UGGT1 UGGT2 UHMK1
UHRF1 UHRF2 UIMC1 ULK1 ULK2 ULK3 ULK4 UNG UNKL URM1 USP1 USP10 USP11 USP12 USP13 USP14 USP15 USP16 USP17L10 USP17L11 USP17L12 USP17L13 USP17L17 USP17L18 USP17L19
USP17L2 USP17L20 USP17L21 USP17L22 USP17L5 USP18 USP19 USP2 USP20 USP21 USP22 USP24 USP25 USP26 USP28 USP29 USP3 USP30 USP31 USP32 USP33 USP34 USP35 USP36 USP37
USP38 USP4 USP40 USP42 USP43 USP44 USP45 USP46 USP47 USP48 USP49 USP5 USP51 USP6 USP7 USP8 USP9X USP9Y USPL1 UST UTY UVSSA VCP VCPIP1 VCPKMT
VEGFB VHL VKORC1 VKORC1L1 VRK1 VRK2 VRK3 WAC WDR4 WDR45 WDR45B WDR48 WDR5 WDR82 WDSUB1 WDTC1 WEE1 WEE2 WHR1 WIPI1 WIPI2 WNK1 WNK2 WNK3 WNK4
WNT11 WNT4 WNT5A WSB1 WSB2 WTAP WWP1 WWP2 WWTR1 XIAP YEATS2 YEATS4 YES1 YOD1 ZAP70 ZBTB16 ZC3HC1 ZDHHC1 ZDHHC12 ZDHHC14 ZDHHC15 ZDHHC16 ZDHHC17 ZDHHC18 ZDHHC2
ZDHHC20 ZDHHC21 ZDHHC22 ZDHHC23 ZDHHC3 ZDHHC5 ZDHHC6 ZDHHC7 ZDHHC8 ZDHHC9 ZER1 ZFP57 ZFP91 ZNF335 ZNRF1 ZNRF2 ZNRF3 ZRANB1 ZSWIM2
